Phenotype: Abnormal fontanelle morphology
Species: Homo sapiens
Database: Human Phenotype Ontology gene annotations
Description: An abnormality of the fontanelle.
Identifier: HP:0011328
Parent terms: is a Abnormal cranial suture/fontanelle morphology
Child terms with annotated genes: Abnormal anterior fontanelle morphology (139); Large fontanelles (182); Premature closure of fontanelles (3); Small fontanelle (1); Sunken fontanelle (1); Bulging fontanelle (1)

Genes with this phenotype in their diseases (4):
- ATRX (ATRX chromatin remodeler): X-linked alpha-thalassemia-intellectual disability syndrome (ORPHA:847, very frequent)
- MSL2 (MSL complex subunit 2): Karayol-Borroto-Haghshenas neurodevelopmental syndrome (OMIM:620985, 2/25)
- NDE1 (nudE neurodevelopment protein 1): Hydranencephaly (ORPHA:2177, frequent)
- TRIM33 (tripartite motif containing 33): Dislocation of the hip-dysmorphism syndrome (ORPHA:2412, occasional)

Further genes annotated to more specific terms (218):
RECQL4, PEX2, TWIST1, PEX6, HYMAI, RTL1, ZMPSTE24, POU1F1, FIG4, CCDC22, GPX4, CLCN3, COL11A2, NPHP3, VDR, NSD1, COL1A2, TSHB, SKI, ASXL3, TG, MAF, LHX1, KLHL41, COX5A,
GH1, PPP2R5D, ZSWIM6, CDC45, CREBBP, TOMM7, DOT1L, SLC25A24, ASPA, CHUK, ATP6V0A2, GNPAT, POR, KCNQ1, RPS6KA3, NLRP3, P3H1, LTBP4, MID1, ARX, MASP1, BMPER, B3GLCT, CTSK, SMC3,
KCNQ1OT1, KLF1, SETBP1, ANTXR1, LHX3, UBR1, PIGA, CDKN1C, DUOXA2, RUNX2, FAM111A, PEX3, SUPT7L, TSHR, SHPK, CYP2R1, PEX13, SLC25A19, NAA10, FGFR3, PCGF2, EBP, KLHL40, ALG1, GeneID:105259599,
ROR2, DUOX2, GRB10, NDUFAF3, PEX1, LMNA, AGT, CBFB, PPIB, NFASC, MEG3, SLC5A5, MSX2, LHX4, SOX9, COG8, FAT4, PAM16, NKX2-5, FLNA, DICER1, IGF2, NSMCE3, CAV1, ALPL,
DPYSL5, CRTAP, HDAC4, ATR, WT1, REN, ACTG1, NEB, POLR3A, HOXD13, DLK1, COG4, PYCR1, ATP6V1A, NCAPG2, PEX14, USP7, HYAL2, ACTB, ATP6V1E1, PAX8, INPPL1, RNU12, SMG9, ACTA1,
VPS35L, HSD17B4, DCHS1, ATP7A, PROP1, MED12, HPGD, RBM10, ADAMTSL2, MVK, MPDU1, GNPTAB, PEX16, ETFA, PIGQ, COL11A1, RBMX, HESX1, PEX5, GLI2, CHST14, ALDH18A1, HNF1B, TPO, MTOR,
COL1A1, PEX11B, IFT140, ZFX, FOXE1, AMER1, PEX26, GLIS3, INTU, GLI3, AGTR1, WNT5A, RNU4ATAC, PTDSS1, MYCN, PEX19, SH3PXD2B, CDH11, H19, PLAGL1, CILK1, ANKRD11, CTSD, TALDO1, TBCE,
TBC1D32, BANF1, CCN2, LDB3, ADAMTS2, DSE, DEPDC5, VARS1, EP300, SEC23A, ORC1, ALG8, SLC34A3, IYD, FAM20C, MMP2, PEX10, ETFDH, DVL1, NKX2-1, ACE, ALG9, DDR2, ERCC1, HRAS,
DDX3X, CYP27B1, SLC26A4, SIX2, KIF7, PPP2R5C, SPTBN1, LMOD3, PIEZO2, ZIC1, PEX12, FGFR2, ETFB, RMP64, GJA1, IRF4, LRP2, CTNNB1
